papillary thyroid carcinoma
Mus musculus, Rat Genome Database disease ontology annotations

A differentiated thyroid gland carcinoma that is characterized by the small mushroom shape of the tumor which has a stem attached to the epithelial layer and arises from the follicular cells of the thyroid gland.

Identifier: DOID:3969
Synonyms: familial nonmedullary thyroid cancer; nonmedullary thyroid carcinoma; NONMEDULLARY THYROID CARCINOMA, PAPILLARY; PACT; papillary carcinoma of the thyroid gland; papillary carcinoma of thyroid
Parent terms: is a differentiated high-grade thyroid carcinoma; is a papillary adenocarcinoma
Child terms with annotated genes: Thyroid Cancer, Nonmedullary, 4 (1); Thyroid Carcinoma, Nonmedullary 1 (8243); Thyroid Cancer, Nonmedullary, 5 (1)
Further genes annotated only to more specific terms: 8219
Evidence codes: EXP inferred from experiment; IAGP association of genotype and phenotype; IEP expression pattern; ISO sequence orthology

Genes annotated directly (79):
- Atm (ataxia telangiectasia mutated): susceptibility, ISO PMID:19286843
- Begain (brain-enriched guanylate kinase-associated): ISO from CTD PMID:28030816
- Braf (B-Raf proto-oncogene, serine/threonine kinase): IAGP from MouseDO; ISO from CTD PMID:27222248; ISO PMID:31953036 | onset, ISO PMID:22702340
- Brca1 (breast cancer 1, early onset): ISO from ClinVar PMID:19491284
- Brca2 (breast cancer 2, early onset): ISO from ClinVar PMID:15145354
- Brd4 (bromodomain containing 4): ISO PMID:26707881
- Camk2n1 (calcium/calmodulin-dependent protein kinase II inhibitor 1): ISO PMID:23569218
- Cat (catalase): ISO PMID:20204550
- Cbx7 (chromobox 7): IEP PMID:18701502; ISO PMID:18701502
- Ccdc6 (coiled-coil domain containing 6): ISO from CTD PMID:28030816
- Ccnd1 (cyclin D1): ISO PMID:28677753
- Cdh1 (cadherin 1): ISO PMID:25520863
- Ctnnb1 (catenin beta 1): ISO PMID:28677753 | disease progression, ISO PMID:29498921
- Ctr9 (CTR9 homolog, Paf1/RNA polymerase II complex component): ISO from ClinVar PMID:25741868
- Dicer1 (dicer 1, ribonuclease type III): ISO from ClinVar PMID:17923214
- Dio3 (deiodinase, iodothyronine type III): ISO from CTD PMID:28030816
- Dio3os (deiodinase, iodothyronine type III, opposite strand): ISO from CTD PMID:28030816
- Dnmt3a (DNA methyltransferase 3A): ISO from ClinVar PMID:25741868
- Dync1h1 (dynein cytoplasmic 1 heavy chain 1): ISO from CTD PMID:28030816
- Keap1 (kelch-like ECH-associated protein 1): ISO from ClinVar PMID:24138990
- Kmt2d (lysine (K)-specific methyltransferase 2D): ISO PMID:32024448
- Lef1 (lymphoid enhancer binding factor 1): ISO PMID:28677753
- Lig4 (ligase IV, DNA, ATP-dependent): ISO from ClinVar PMID:25741868
- Mir1197 (microRNA 1197): ISO from CTD PMID:28030816
- Mir1247 (microRNA 1247): ISO from CTD PMID:28030816
- Mir127 (microRNA 127): ISO from CTD PMID:28030816
- Mir134 (microRNA 134): ISO from CTD PMID:28030816
- Mir136 (microRNA 136): ISO from CTD PMID:28030816
- Mir154 (microRNA 154): ISO from CTD PMID:28030816
- Mir299a (microRNA 299a): ISO from CTD PMID:28030816
- Mir323 (microRNA 323): EXP from CTD PMID:28030816; ISO from CTD PMID:28030816
- Mir337 (microRNA 337): ISO from CTD PMID:28030816
- Mir369 (microRNA 369): ISO from CTD PMID:28030816
- Mir370 (microRNA 370): ISO from CTD PMID:28030816
- Mir376a (microRNA 376a): EXP from CTD PMID:28030816; ISO from CTD PMID:28030816
- Mir376b (microRNA 376b): ISO from CTD PMID:28030816
- Mir376c (microRNA 376c): ISO from CTD PMID:28030816
- Mir377 (microRNA 377): ISO from CTD PMID:28030816
- Mir379 (microRNA 379): ISO from CTD PMID:28030816
- Mir380 (microRNA 380): ISO from CTD PMID:28030816
- Mir381 (microRNA 381): ISO from CTD PMID:28030816
- Mir382 (microRNA 382): ISO from CTD PMID:28030816
- Mir409 (microRNA 409): ISO from CTD PMID:28030816
- Mir410 (microRNA 410): ISO from CTD PMID:28030816
- Mir411 (microRNA 411): ISO from CTD PMID:28030816
- Mir412 (microRNA 412): ISO from CTD PMID:28030816
- Mir431 (microRNA 431): ISO from CTD PMID:28030816
- Mir432 (microRNA 432): ISO from CTD PMID:28030816
- Mir433 (microRNA 433): ISO from CTD PMID:28030816
- Mir485 (microRNA 485): ISO from CTD PMID:28030816
- Mir487b (microRNA 487b): ISO from CTD PMID:28030816
- Mir493 (microRNA 493): ISO from CTD PMID:28030816
- Mir494 (microRNA 494): ISO from CTD PMID:28030816
- Mir495 (microRNA 495): ISO from CTD PMID:28030816
- Mir496a (microRNA 496a): ISO from CTD PMID:28030816
- Mir539 (microRNA 539): ISO from CTD PMID:28030816
- Mir543 (microRNA 543): ISO from CTD PMID:28030816
- Mir654 (microRNA 654): ISO from CTD PMID:28030816
- Mir758 (microRNA 758): ISO from CTD PMID:28030816
- Mir770 (microRNA 770): ISO from CTD PMID:28030816
- Myc (Myc proto-oncogene, bHLH transcription factor): ISO PMID:28677753
- Nkx2-1 (NK2 homeobox 1): ISO from CTD
- Palb2 (partner and localizer of BRCA2): ISO from ClinVar PMID:25085752
- Plau (plasminogen activator, urokinase): severity, ISO PMID:22702340
- Ppp2r5c (protein phosphatase 2, regulatory subunit B', gamma): ISO from CTD PMID:28030816
- Rap1gap (Rap1 GTPase-activating protein): ISO PMID:19066305
- Ret (ret proto-oncogene): ISO from CTD PMID:28030816
- Runx3 (runt related transcription factor 3): ISO PMID:25520863
- Rxrg (retinoid X receptor gamma): ISO PMID:28677753
- Snai1 (snail family zinc finger 1): ISO from CTD PMID:28030816
- Snai2 (snail family zinc finger 2): ISO from CTD PMID:28030816
- Tpm3 (tropomyosin 3, gamma): ISO PMID:28677753
- Trp53 (transformation related protein 53): susceptibility, ISO PMID:19286843
- Wars1 (tryptophanyl-tRNA synthetase1): ISO from CTD PMID:28030816
- Wdr20 (WD repeat domain 20): ISO from CTD PMID:28030816
- Wdr3 (WD repeat domain 3): susceptibility, ISO PMID:20578902
- Xrcc1 (X-ray repair complementing 1): susceptibility, ISO PMID:19286843
- Zeb1 (zinc finger E-box binding homeobox 1): ISO from CTD PMID:28030816
- Zeb2 (zinc finger E-box binding homeobox 2): ISO from CTD PMID:28030816
